# cellular potassium ion homeostasis (GO:0030007)

Organism: Danio rerio
Source: FishEnrichr library GO Biological Process GeneRIF Predicted zscore
Set type: genes predicted for the term from their co-expression with genes already linked to it

Genes (70):
atp1a1a.2, mmp11b, mybpc1, jupa, pard6gb, inppl1a, clcn2c, col4a6, gcm2, septin9a, aqp1a.1, net1, erbb3a, fzd2, sparc, lum, cdh1, myh9a, col4a5, gata3, slc20a1b, cd2ap, pmaip1, anxa3a, klf6a,
pax9, fras1, epcam, pitpnaa, foxq1b, ptgdsb.1, cxcl8b.1, myo1cb, foxq1a, foxi3a, cisha, tjp3, rab11a, gadd45aa, tmprss4a, aqp3a, thbs4b, bmp2a, stat3, optn, rbp7a, ajuba, csnk1da, ptgs2a, agr2,
acvrl1, ackr3b, satb2, matn1, vdac2, vwa2, col18a1a, mmp2, col1a1a, ifi30a, itpr3, elovl7b, nox1, tp63, grhl1, mmp11a, pax1b, kitlga, slc12a10.2, cfl1l
